Gene group: Syk family tyrosine kinases
Species: Homo sapiens
Database: HGNC gene groups
Description: References: PMID:10571038.
Identifier: HGNC group 1464
Parent terms: subgroup of Non-receptor tyrosine kinases

Members (2):
- ZAP70 (zeta chain of T cell receptor associated protein kinase 70)
- SYK (spleen associated tyrosine kinase)
